# cis-stilbene-oxide hydrolase activity

Organism: Sus scrofa
Source: Gene Ontology annotations
Aspect: molecular function
Evidence codes: IEA electronic annotation; ISS sequence or structural similarity

Catalysis of the reaction: cis-stilbene oxide + H2O = (+)-(1R,2R)-1,2-diphenylethane-1,2-diol.

Genes annotated directly (1):
- EPHX1 (epoxide hydrolase 1): enables, IEA; ISS

Identifier: GO:0033961
Parent terms: is a epoxide hydrolase activity
